response to tellurium ion
Rattus norvegicus, Gene Ontology annotations

Any process that results in a change in state or activity of a cell or an organism (in terms of movement, secretion, enzyme production, gene expression, etc.) as a result of a tellurium ion stimulus.

Identifier: GO:0046690
Synonyms: response to tellurium
Parent terms: is a response to oxygen-containing compound
Aspect: biological process
Evidence codes: IEP expression pattern

Genes annotated directly (1):
- Hmgcs1 (3-hydroxy-3-methylglutaryl-CoA synthase 1): involved in, IEP PMID:10642751
